GSC2 (goosecoid homeobox 2)
Homo sapiens, ChEA3, ARCHS4 co-expression library

Content: the 300 genes whose expression follows the factor's most closely across public RNA-seq samples

Co-expressed genes (300):
ZPR1P1, CACYBPP3, UBA52P5, OR11H2, ATP5PBP4, SLC25A6P6, OR10J1, METTL25, OR5M8, SEPTIN7P7, ZNF729, DNM1P34, PYHIN5P, GGT8P, USP9YP27, OR7E41P, IGHVII-30-1, OR11K1P, RARRES2P9, MRPS33P4, SNX18P4, OR10V2P, E2F6P1, ENPP7P9, ACTR3BP3,
KNOP1P3, ASS1P4, ASB9P1, ZNF80, OR13C5, MEP1AP4, CTAGE12P, PDSS1P2, IGHVIII-38-1, LAG3, OR2D3, SEPTIN14, COPS5P1, SETP1, TBC1D3P2, RAD21L1, IGKV2-38, CCDC185, IGHV3-50, CCL3L1, PHKG1P4, CCL3P1, ZEB2P1, ELOCP29, FLT4,
CCL4L2, TRIM51EP, OR6C4, TUBBP6, SRRM1P2, TRAJ28, SMCO3, ADAM21, LYPLA1P2, GAS2L1P2, OR2Y1, IGLCOR22-2, KLF18, CCER1, UNC93B3, MAGEC2, TRAJ47, TMCC1P1, KLHL3, YRDCP3, ENSAP1, KRT18P44, BTG3P1, HIGD1AP1, SAPCD2P4,
ZNF596, NDUFS5P5, RPL18AP8, ELOA3BP, CYP3A54P, AOX3P, IGKV2OR22-3, TOPAZ1, TRBJ2-6, MAN1A2P1, HAUS1P3, PGPEP1L, PRELID3BP2, MARK2P10, MTND6P3, REPS2, PFN3, SEPTIN7P6, LCE3C, MTND6P4, CES5A, UBA52P7, STPG3, FRMPD2B, DNAJB3P,
THUMPD1P1, KCNA6, ABHD17AP8, OR56B1, TSPY3, OR2J4P, LRTM3, TMSB4XP2, MTCYBP18, OR2T10, CALHM4, CACYBPP1, ACTG1P16, ZNF317P1, ERVFRD-3, CUBNP3, VN1R34P, MROH2B, UBA52P9, IGLV3-22, NANOS2, HMGN2P22, NUDT7, IGKV3OR2-5, TSPY7P,
RPL23AP44, SENP5, OR11H1, DNM1P28, HMGB3P14, RPS16P8, NPAP1P6, OR1F12P, CLK3P2, MTND3P25, PASD1, KRT8P24, NXF4, RPL21P54, NCAPGP1, FNDC8, UBA52P3, ZNF79, SRRM4, SLC25A52, OR5AR1, PRADC1P1, BEND4, MTND4LP5, KRTAP10-5,
LTO1, RIC3, H1-7, SNX19P2, GAD1, TLR12P, USP9YP21, SIRAL2, SIGLEC29P, OR5H4P, UNC93B6, NDUFB9P3, BMS1P9, RPS3P1, ODF1, TRAV29DV5, CIMAP1D, OR8B7P, TGM5, VDAC1P9, AFAP1L2, EIF4BP4, TRDV1, STK31, OR11H6,
CDV3P1, ANKRD30BP3, OR9M1P, CD3D, EMBP1, SPATA4, PPIAP16, ADAD1, ME2P1, CD27, CCL3L3, MTCO1P28, FAM27E2, COX8C, SLC32A1, EVX2, SPATC1, SPACA4, LRTM1, ABCB10P1, TMEM174, LRRC27, OR2A4, GMNC, OR51A5P,
MTND6P22, FAM27D1, TRAV13-1, UBL4B, CTAGE3P, ZNF540, PRAMEF32P, DIS3L2, SLC35G3, PDE1A, CICP24, GEMIN8P2, CT47A1, OR8V1P, CYP4A27P, MTCO1P2, ADAM29, NPIPB9, SIGLEC15, GARIN5B, ZNF770, PGBD4, TSPY10, AMH, ARHGAP42P3,
POLR2CP1, VN1R20P, GLCE, DUX4L52, MDM2, GUCY2GP, MRPS6P4, MTCYBP11, PCDHB1, SNRPGP17, RIOK3, CORT, OTOA, RBM17P1, H3-3B, CD2, TMSB4XP8, RRN3P1, ADCY10P1, FRG2JP, NPY4R2, LRRC37A6P, MTCO2P4, OR51F1, SNX33P1,
SERP1, LRRC37A11P, EIF4A1P7, PPATP1, LMOD3, CAPZA3, ZNF418, GOLGA8DP, CCL4, RNF148, MZT1P2, KASH5, SNX18P8, THAP12P5, ZNF766, DLX6, POM121L2, C20orf204, CCL3, FOXD4L6, CENPM, PKP4P1, PLCXD2, NUP35, SPATA31D1,
SSU72L3, MRPS33P3, PGAM3P, CDRT15L2, LPIN3, BMS1P10, ARMC5, SLC25A31, MTCO2P22, CIAO2AP2, S1PR2, ANKRD54P1, KSR2, OR2G3, CRYGS, OR4X2, TSGA10IP, CPHL1P, ZNF578, OR52K2, LRIT1, SBNO1, SUPV3L1, OR6X1, TTK
